GO term: NADP+ biosynthetic process
Species: Macaca mulatta
Database: Gene Ontology annotations
Description: The chemical reactions and pathways resulting in the formation of nicotinamide adenine dinucleotide phosphate (NADP+) from NAD+. NADP+ is a coenzyme that interconverts with its reduced form, NADPH, in many redox and biosynthetic reactions.
Identifier: GO:0006741
Synonyms: NADP (oxidized) biosynthesis; NADP (oxidized) biosynthetic process; NADP (reduced) biosynthesis; NADP (reduced) biosynthetic process; NADP anabolism; NADP biosynthesis
Parent terms: is a purine nucleotide biosynthetic process; is a NADP+ metabolic process; is a nicotinamide nucleotide biosynthetic process; is a NAD+ metabolic process
Aspect: biological process
Evidence codes: IBA biological aspect of ancestor; IEA electronic annotation

Genes annotated directly (3):
- NADK (NAD kinase): involved in, IEA; IBA
- NAMPT (nicotinamide phosphoribosyltransferase): involved in, IEA
- NMNAT2 (nicotinamide nucleotide adenylyltransferase 2): involved in, IEA
